Organism: Homo sapiens
Source: Enrichr library huMAP
Set type: proteins that physically interact with the named protein or belong to its complex
Resource: http://proteincomplexes.org/

Genes (25):
THOC2, EIF2S2, HNRNPM, DDX17, SRSF5, CDC73, SNRPE, SF3A1, TCERG1, SNRPD1, PSIP1, U2SURP, SF3B2, PRPF19, SRSF11, SF3A3, LOC102724594, EFTUD2, DHX9, DDX5, PRPF40A, PRPF6, PRPF8, SMU1, DDX3X

Gene list: DHX15
